SKP2
Homo sapiens, miEAA, NPInter mature

microRNAs (5):
- hsa-miR-516b-3p
- hsa-miR-516a-3p
- hsa-miR-766-3p
- hsa-miR-26b-3p
- hsa-miR-508-3p
